Structure: larval Pdf neuron
Species: Drosophila melanogaster
Database: Alliance of Genome Resources curated wild-type expression
Description: Larval neuron that expresses Pdf (FBgn0023178).
Identifier: FBbt:00100166
Parent terms: is a Pdf neuron; is a larval neurosecretory neuron; is a larval peptidergic neuron
Child terms with annotated genes: larval s-LNv Pdf neuron (6); larval Pdf neuron close to calyx (1); larval Pdf neuron of abdominal neuromere (1)

Genes expressed here (2):
- ctrip (circadian trip): (third instar larval stage, in situ reporter) PMID:21552260
- Pdf (Pigment-dispersing factor): (third instar larval stage, immunohistochemistry) PMID:12541314

Further genes annotated to more specific terms (5):
Clk, tim, l(2)Mai179, cyc, per
